Organism: Homo sapiens
Source: GenCC gene-disease validity submissions

Genes (1):
- HAVCR2 (hepatitis A virus cellular receptor 2): moderate (autosomal recessive, ClinGen) PMID:30374066 PMID:30792187

Disease: HAVCR2-related cancer predisposition
Identifier: MONDO:1060169
